ERVH-1
Homo sapiens, Enrichr library lncHUB lncRNA Co-Expression

Set type: genes whose expression correlates most with the named gene across public RNA-seq samples
Resource: https://amp.pharm.mssm.edu/lnchub/

Genes (100):
- ABCB1 (ATP binding cassette subfamily B member 1)
- ACAD10 (acyl-CoA dehydrogenase family member 10)
- ACSM2A (acyl-CoA synthetase medium chain family member 2A)
- AIFM1 (apoptosis inducing factor mitochondria associated 1)
- AMN (amnion associated transmembrane protein)
- B4GALT5 (beta-1,4-galactosyltransferase 5)
- BICC1 (BicC family RNA binding protein 1)
- BICDL1 (BICD family like cargo adaptor 1)
- BIVM (basic, immunoglobulin-like variable motif containing)
- CCDC198 (coiled-coil domain containing 198)
- CDH6 (cadherin 6)
- CHDH (choline dehydrogenase)
- CLTRN (collectrin, amino acid transport regulator)
- CNDP2 (carnosine dipeptidase 2)
- CNTN6 (contactin 6)
- COG8 (component of oligomeric golgi complex 8)
- COQ9 (coenzyme Q9)
- CRYAB (crystallin alpha B)
- CYREN (cell cycle regulator of NHEJ)
- CYS1 (cystin 1)
- DYNC2LI1 (dynein cytoplasmic 2 light intermediate chain 1)
- EVC (EvC ciliary complex subunit 1)
- FAHD1 (FAH domain containing oxaloacetate decarboxylase 1)
- FCSK (fucose kinase)
- GALNT11 (polypeptide N-acetylgalactosaminyltransferase 11)
- GALNT14 (polypeptide N-acetylgalactosaminyltransferase 14)
- GDA (guanine deaminase)
- GGT1 (gamma-glutamyltransferase 1)
- GLIS2 (GLIS family zinc finger 2)
- GSS (glutathione synthetase)
- HAVCR1 (hepatitis A virus cellular receptor 1)
- HNF1B (HNF1 homeobox B)
- HOGA1 (4-hydroxy-2-oxoglutarate aldolase 1)
- HOXA3 (homeobox A3)
- IL32 (interleukin 32)
- IMPA2 (inositol monophosphatase 2)
- ITGB8 (integrin subunit beta 8)
- ITM2B (integral membrane protein 2B)
- KCP (kielin cysteine rich BMP regulator)
- LACTB2 (lactamase beta 2)
- LIAT1 (ligand of ATE1)
- LRRC19 (leucine rich repeat containing 19)
- LYG1 (lysozyme g1)
- METTL27 (methyltransferase like 27)
- METTL9 (methyltransferase 9, His-X-His N1(pi)-histidine)
- MMP24 (matrix metallopeptidase 24)
- MVP (major vault protein)
- MYOM3 (myomesin 3)
- NEFL (neurofilament light chain)
- NEU1 (neuraminidase 1)
- NHERF4 (NHERF family PDZ scaffold protein 4)
- NIT2 (nitrilase family member 2)
- NOX4 (NADPH oxidase 4)
- OCIAD2 (OCIA domain containing 2)
- OGDHL (oxoglutarate dehydrogenase L)
- PAPLN (papilin, proteoglycan like sulfated glycoprotein)
- PDF (peptide deformylase, mitochondrial)
- PDHA1 (pyruvate dehydrogenase E1 subunit alpha 1)
- PDZK1 (PDZ domain containing 1)
- PDZK1IP1 (PDZK1 interacting protein 1)
- PKHD1 (PKHD1 ciliary IPT domain containing fibrocystin/polyductin)
- PPP2R3A (protein phosphatase 2 regulatory subunit B''alpha)
- PRKAB1 (protein kinase AMP-activated non-catalytic subunit beta 1)
- PTH1R (parathyroid hormone 1 receptor)
- RBPMS (RNA binding protein, mRNA processing factor)
- RETREG1 (reticulophagy regulator 1)
- RHOBTB1 (Rho related BTB domain containing 1)
- RSPH14 (radial spoke head 14 homolog)
- SHMT1 (serine hydroxymethyltransferase 1)
- SLC13A1 (solute carrier family 13 member 1)
- SLC16A4 (solute carrier family 16 member 4)
- SLC17A1 (solute carrier family 17 member 1)
- SLC22A2 (solute carrier family 22 member 2)
- SLC22A5 (solute carrier family 22 member 5)
- SLC25A11 (solute carrier family 25 member 11)
- SLC2A9 (solute carrier family 2 member 9)
- SLC3A1 (solute carrier family 3 member 1)
- SLC47A1 (solute carrier family 47 member 1)
- SLC47A2 (solute carrier family 47 member 2)
- SLCO4C1 (solute carrier organic anion transporter family member 4C1)
- SMIM32 (small integral membrane protein 32)
- SMTNL2 (smoothelin like 2)
- SNX29 (sorting nexin 29)
- SPMIP1 (sperm microtubule inner protein 1)
- SPTLC3 (serine palmitoyltransferase long chain base subunit 3)
- SULT1C4 (sulfotransferase family 1C member 4)
- TINAG (tubulointerstitial nephritis antigen)
- TMEM139 (transmembrane protein 139)
- TMEM140 (transmembrane protein 140)
- TMEM176B (transmembrane protein 176B)
- TNFRSF12A (TNF receptor superfamily member 12A)
- TNFSF12-TNFSF13 (TNFSF12-TNFSF13 readthrough)
- TNFSF13 (TNF superfamily member 13)
- TPK1 (thiamin pyrophosphokinase 1)
- TRABD2B (TraB domain containing 2B)
- TSPAN33 (tetraspanin 33)
- UQCRC2 (ubiquinol-cytochrome c reductase core protein 2)
- USH1C (USH1 protein network component harmonin)
- UTP4 (UTP4 small subunit processome component)
- WWC1 (WW and C2 domain containing 1)
